regulation of plasma membrane repair
Mus musculus, Gene Ontology annotations

Any process that modulates the frequency, rate or extent of plasma membrane repair.

Identifier: GO:1905684
Parent terms: is a regulation of plasma membrane organization
Regulates: regulates plasma membrane repair
Child terms with annotated genes: positive regulation of plasma membrane repair (4)
Aspect: biological process
Evidence codes: IEA electronic annotation; ISO sequence orthology

Genes annotated directly (3):
- Myh9 (myosin, heavy polypeptide 9, non-muscle): involved in, IEA; ISO
- Rab3a (RAB3A, member RAS oncogene family): involved in, IEA; ISO
- Sytl4 (synaptotagmin-like 4): involved in, IEA; ISO

Further genes annotated to more specific terms (4):
- Ahnak (AHNAK nucleoprotein)
- Anxa2 (annexin A2)
- Casp7 (caspase 7)
- S100a10 (S100 calcium binding protein A10 (calpactin))
